# elongin complex

Organism: Aspergillus nidulans FGSC A4
Source: Gene Ontology annotations
Aspect: cellular component
Evidence codes: IBA biological aspect of ancestor; IEA electronic annotation

A transcription elongation factor complex that suppresses RNA polymerase II pausing, and may act by promoting proper alignment of the 3'-end of nascent transcripts with the polymerase catalytic site. Consists of a transcriptionally active Elongin A subunit (about 100 kDa) and two smaller Elongin B (about 18 kDa) and Elongin C (about 15 kDa) subunits.

Genes annotated directly (1):
- ANIA_06178 (elongin A domain-containing protein): part of, IBA; IEA

Identifier: GO:0070449
Synonyms: elongin (SIII) complex; transcription elongation factor SIII complex; transcription factor B (SIII) complex
Parent terms: is a transcription elongation factor complex
